# Pheromone_gland

Organism: Homo sapiens
Source: Enrichr library Jensen TISSUES
Set type: genes or proteins expressed in a tissue or cell type
Resource: http://tissues.jensenlab.org/

Genes (12):
DAZAP1, DBI, FAR1, FARSA, KCNH1, LOXL1, SCARNA28, SCD, SIMC1, SOCS5, SPATS2L, ZNF467
